Organism: Mus musculus
Source: miEAA, miRBase Seed family mature

microRNAs (2):
mmu-miR-199a-3p, mmu-miR-199b-3p

microRNA set: CAGUAGU
